# GOBP_AORTA_DEVELOPMENT

Organism: Homo sapiens
Source: MSigDB 2026.2.Hs, GO biological process

aorta development

Members (39):
- ACVRL1 (activin A receptor like type 1)
- ADAMTS9 (ADAM metallopeptidase with thrombospondin type 1 motif 9)
- APLNR (apelin receptor)
- BMPR1A (bone morphogenetic protein receptor type 1A)
- CHRD (chordin)
- COL3A1 (collagen type III alpha 1 chain)
- DLL4 (delta like canonical Notch ligand 4)
- EDNRA (endothelin receptor type A)
- EFEMP2 (EGF-like fibulin extracellular matrix protein 2)
- EGR2 (early growth response 2)
- ENG (endoglin)
- FOXH1 (forkhead box H1)
- HECTD1 (HECT domain E3 ubiquitin protein ligase 1)
- HES1 (hes family bHLH transcription factor 1)
- HEY1 (hes related family bHLH transcription factor with YRPW motif 1)
- HEY2 (hes related family bHLH transcription factor with YRPW motif 2)
- JAG1 (jagged canonical Notch ligand 1)
- LOXL1 (lysyl oxidase like 1)
- LRP1 (LDL receptor related protein 1)
- MIR143 (microRNA 143)
- MIR145 (microRNA 145)
- MIR205 (microRNA 205)
- MIR29B1 (microRNA 29b-1)
- MYLK (myosin light chain kinase)
- NGFR (nerve growth factor receptor)
- NKX3-1 (NK3 homeobox 1)
- PDE2A (phosphodiesterase 2A)
- PDGFRB (platelet derived growth factor receptor beta)
- PKD2 (polycystin 2, transient receptor potential cation channel)
- PROX1 (prospero homeobox 1)
- RBPJ (recombination signal binding protein for immunoglobulin kappa J region)
- ROBO1 (roundabout guidance receptor 1)
- ROBO2 (roundabout guidance receptor 2)
- SOX4 (SRY-box transcription factor 4)
- TBX1 (T-box transcription factor 1)
- TBX2 (T-box transcription factor 2)
- TFAP2B (transcription factor AP-2 beta)
- TGFB2 (transforming growth factor beta 2)
- TGFBR2 (transforming growth factor beta receptor 2)

Exact source: GO:0035904
